RNU5F-1 (Homo sapiens): relations recorded in curated interaction databases

RNU5F-1 interacts with TRIM25 (BioGRID) [PMID 29117863].